GO term: positive regulation of myoblast fusion
Species: Canis lupus familiaris
Database: Gene Ontology annotations
Description: Any process that activates or increases the frequency, rate or extent of myoblast fusion.
Identifier: GO:1901741
Synonyms: up regulation of myoblast fusion; up-regulation of myoblast fusion; upregulation of myoblast fusion
Parent terms: is a positive regulation of syncytium formation by plasma membrane fusion; is a regulation of myoblast fusion
Regulates: positively regulates myoblast fusion
Aspect: biological process
Evidence codes: IEA electronic annotation; ISS sequence or structural similarity

Genes annotated directly (4):
- ADGRB1 (adhesion G protein-coupled receptor B1): involved in, IEA
- EHD1 (EH domain containing 1): involved in, IEA
- MAPK14 (mitogen-activated protein kinase 14): involved in, ISS
- MYOD1 (myogenic differentiation 1): involved in, IEA
